Gene list: PMC6624841-NIHMS1518742-supplement-Supp Tables 1-23.xlsx-ST12 PM effect-Supplementary Table 12 Upregulated Β-Cell-Related Genes Involved In PM Effect KLF6
Species: Homo sapiens
Database: Enrichr library Rummagene transcription factors
Study: PMC6624841
Set type: gene sets mined from supplementary tables of open-access papers
Resource: https://rummagene.com/

Genes (108):
ACADSB, ACVR1B, ADAMTSL1, ADCYAP1, ADGRA1, AHCYL1, ANKRD23, APOBEC2, ARHGEF3, ASB9, ATP1B2, ATRNL1, BCHE, CADM1, CASR, CCSER1, CD8A, CDH22, CDHR1, CHST8, CIBAR2, CNGA3, CPXM2, CTNNA3, CXADR,
CYS1, DAPL1, DEUP1, DGKD, DLG2, DLG3, DNM3, ENTPD3, EPHA8, ERICH5, ETS2, FGD3, FZD4, GLP1R, GLRA1, GRIA2, GRIA4, HADH, HAP1, HHATL, ILDR1, INS, KCNG3, KCNH7, KIF26A,
KNDC1, LDLRAD3, LRFN2, LRRTM3, MAFA, MAMDC2, MDFIC, ME3, MEIS2, MIOX, MTUS2, NAALAD2, NDRG4, NMNAT2, OLFM1, OLFM2, OLIG3, P2RX6, PCSK1, PEX5L, PFKFB2, PPM1E, PRSS23, PTGS2, PTPRE,
PTPRU, RAPGEF5, RBP1, RGS2, ROBO1, RXRG, SFTPA1, SFTPA2, SIX3, SORL1, SULF2, SYNE2, SYT16, TAGLN3, TGFBR3, TH, TIMP4, TMEM108, TMEM132A, TMEM150C, TNFAIP8, TNS1, TRIM2, TRPM3, TSHZ2,
TSPEAR, TUBB2B, UCHL1, UNC5B, VAT1L, WSCD2, ZNF365, ZNF503
